GO term: ABC-type fatty-acyl-CoA transporter activity
Species: Mus musculus
Database: Gene Ontology annotations
Description: Catalysis of the reaction ATP + H2O + fatty acyl CoA(Side 1) = ADP + phosphate + fatty acyl CoA(Side 2). A fatty acyl CoA group is any acyl group derived from a fatty acid with a coenzyme A group attached to it.
Identifier: GO:0015607
Synonyms: ABC-type fatty-acyl-CoA transporter
Parent terms: is a organophosphate ester transmembrane transporter activity; is a nucleobase-containing compound transmembrane transporter activity; is a ATPase-coupled lipid transmembrane transporter activity; is a ABC-type transporter activity; is a sulfur compound transmembrane transporter activity
Aspect: molecular function
Evidence codes: IEA electronic annotation; ISO sequence orthology; ISS sequence or structural similarity

Genes annotated directly (1):
- Abcd1 (ATP-binding cassette, sub-family D member 1): enables, ISS; IEA; ISO
